rRNA base methylation
Aspergillus nidulans FGSC A4, Gene Ontology annotations

The addition of a methyl group to an atom in the nucleoside base portion of a nucleotide residue in an rRNA molecule.

Identifier: GO:0070475
Parent terms: is a rRNA methylation
Child terms with annotated genes: rRNA (guanine-N7)-methylation (2)
Aspect: biological process
Evidence codes: IBA biological aspect of ancestor; IEA electronic annotation

Genes annotated directly (4):
- ANIA_00625 (rRNA (cytosine-C5-)-methyltransferase RCM1): involved in, IBA
- ANIA_02759 (18S rRNA pseudouridine methyltransferase): involved in, IBA; IEA
- ANIA_08073 (rRNA (cytosine-C5-)-methyltransferase NOP2): involved in, IBA; IEA
- ANIA_08849 (25S rRNA (uracil2634-N3)-methyltransferase): involved in, IBA; IEA

Further genes annotated to more specific terms (2):
ANIA_05789 ANIA_10721
